Transcription factor: PA2G4 (proliferation-associated 2G4)
Species: Homo sapiens
Database: ChEA3 tissue library, adipose
Content: genes co-expressed with the factor in samples of this tissue

Co-expressed genes (300):
SUV39H1 FKBP4 MED27 MYG1 TUBA1B ZNF174 POLR1H POLDIP2 PRMT5 OVCA2 SORD2P RP3-461F17.3 HSPA14 CDK2 MRPL36 RIOX1 CENPN CENPV UCHL3 MDP1 RECQL4 FAM187A E2F4 ZNF57 UBE2L3
NOL12 KCTD14 C6orf47 RP11-27I1.4 CERS2 USP10 RNF185 FADD SORD MRPS2 MBLAC1 KDM8 EXO5 CCNQ SERGEF TOMM40 CSNK2A1 ADSL EMG1 VMA12 OR7E38P CNIH2 SAPCD2 PSMD7 FAM86C1P
CDC123 PTMA H2BP2 RP11-453E17.3 RP11-834C11.7 ATG101 PHKG2 PRIM2 CCNF ABHD16A SRA1 RBFA SYNJ2BP-COX16 FAM86HP MANEAL RP13-512J5.1 RAB3A GPN1 PRR13 BMS1 FTCDNL1 SLC25A1P5 SLX1B CH17-270A2.2 FAM110A
CH17-478G19.2 CTD-2574D22.6 CDIPTOSP ALKBH6 ODF2 DGUOK NBDY ALX3 RP11-96L14.7 TSTD3P RBM8A KCNC2 RP11-423H2.1 UBXN8 RAET1G ST3GAL1P1 RP11-81A22.5 MAZ RP11-104G3.2 NUPR2 NDUFV2P1 SMIM10L2B TEN1 KIF9 CENPBD1P
RP11-1221G12.2 MRPS31P4 EIF2B2 GPS2 MISFA CHRNA5 NOP14 RPL23AP74 MRPS31 EMC9 WDR77 FAM86FP SRP54-AS1 PRPF31 INTS12 RP11-727A23.1 RP11-505K9.4 MIPEPP3 RP11-15H20.8 SVIL2P VPS11 CFAP20 TDH RPL23AP1 RPL23AP53
RP11-145E5.5 MRPS9 CALHM6 GAPDHS PIGBOS1 METTL1 C1QTNF9B GPR61 ELOA LIAT1 RPSAP41 ZCCHC17 H3P4 ENHO SMIM2 SMIM26 ERICH6 RP11-111F5.5 ZBTB45P1 EIF6 WASHC2FP RP11-267J23.4 PYY RAB1B SMURF2P1
OR7E14P NDP LY6D RP11-55J15.2 ZDHHC4 CTD-2547E10.6 TPTE2P5 SLC50A1 RP11-425L10.1 CATSPERZ ACMSD TNF CCL27 PPP1R2 RP11-756A22.7 TMEM102 RPL23AP2 RP11-407P15.1 RP11-343C2.9 H3-7 DDN AC005779.2 RP11-123K3.4 ST7 C16orf46
RP11-763B22.3 ZCCHC12 RBM4B U47924.6 CIMIP6 SNUPN RP11-74C1.2 RP11-404P21.9 UPK1A DONSON HDAC3 ERLEC1P1 RP11-50E11.2 CSPG4P5 RP4-614O4.11 DASS-23B5.1 ANG IFITM4P EAF1 MGAT2 COX20P1 RP11-322E11.6 MICE CHMP4A PDE4DIPP4
CCDC192 RP1-37E16.12 ZNF410 WASHC2EP RPS10 HCG22 RFPL1 ATE1OSP PYY2 MT1DP FAM238A RP11-643G16.4 AC144568.4 AC131097.4 AC023908.1 RP11-795F19.5 RP11-392E22.9 KCNJ4 GPR162 TMEM238L ZNF705A RP11-403F21.4 MS4A15 PFN1P3 NKX6-2
HSFY2 GRM5 ZNRF2P2 ANKRD18CP CCDC181 LINC03124 PTCHD3P1 RP11-65N13.6 RP11-343C2.7 AC007389.1 NUP210P3 SPTLC1P1 BMS1P7 FAM3D CCDC183 CTD-2313N18.7 KCNK4 AC004381.8 TRIM31 KRTAP5-2 RP11-213G2.1 FAM25A FAM187B2P CTD-2666L21.1 CPLX3
CALML3 GLUD1P6 RP11-303G3.6 RNF26 LRRC7 CEACAM20 CA7 RP11-204M4.2 FAM91A3P SMIM10L2A RP11-1223D19.2 MT1X DEFB109D PTMAP4 APOA4 PPP1R2P1 PRPF18 UGT2B17 DUXAP8 RP11-23J9.6 NUS1P2 RP11-1415C14.4 RP11-193F5.4 TMEM265 FSTL5
SLC39A12 C3orf85 RP11-346J10.2 RP11-392E22.5 TMEM191C PGBD4P3 ALPI ACOT6 RP11-84A14.6 RP11-403P17.5 MRPL35P3 CLVS2 LAMP5 SIGLEC22P CYP4A26P RP11-58C22.1 RP3-391O22.3 RP11-119J18.1 RP5-875O13.6 PFN1P6 AF001550.9 HMGB1P35 SPNS1 CDX1 RP11-475I24.9
